Gene list: PMC5364060-NIHMS808256-supplement-supp table1.xlsx-LG1 Pathways Down - Genes-Estrogen Response Early
Species: Homo sapiens
Database: Enrichr library Rummagene signatures
Study: PMC5364060
Set type: gene sets mined from supplementary tables of open-access papers
Resource: https://rummagene.com/

Labelled down (53):
- ADD3 (adducin 3)
- AFF1 (ALF transcription elongation factor 1)
- AKAP1 (A-kinase anchoring protein 1)
- AQP3 (aquaporin 3 (Gill blood group))
- B4GALT1 (beta-1,4-galactosyltransferase 1)
- BLVRB (biliverdin reductase B)
- CA12 (carbonic anhydrase 12)
- CANT1 (calcium activated nucleotidase 1)
- CCN5 (cellular communication network factor 5)
- DHCR7 (7-dehydrocholesterol reductase)
- DHRS2 (dehydrogenase/reductase 2)
- DHRS3 (dehydrogenase/reductase 3)
- EEIG1 (estrogen-induced osteoclastogenesis regulator 1)
- ELF1 (E74 like ETS transcription factor 1)
- ELF3 (E74 like ETS transcription factor 3)
- ELOVL5 (ELOVL fatty acid elongase 5)
- ENDOD1 (endonuclease domain containing 1)
- FKBP5 (FKBP prolyl isomerase 5)
- FLNB (filamin B)
- FRK (fyn related Src family tyrosine kinase)
- GLA (galactosidase alpha)
- IL17RB (interleukin 17 receptor B)
- ITPK1 (inositol-tetrakisphosphate 1-kinase)
- KRT18 (keratin 18)
- KRT19 (keratin 19)
- KRT8 (keratin 8)
- LRIG1 (leucine rich repeats and immunoglobulin like domains 1)
- MAST4 (microtubule associated serine/threonine kinase family member 4)
- MICA (MHC class I polypeptide-related sequence A)
- MICB (MHC class I polypeptide-related sequence B)
- MLPH (melanophilin)
- MSMB (microseminoprotein beta)
- MYBL1 (MYB proto-oncogene like 1)
- NADSYN1 (NAD synthetase 1)
- NAV2 (neuron navigator 2)
- NCOR2 (nuclear receptor corepressor 2)
- NHERF1 (NHERF family PDZ scaffold protein 1)
- OLFM1 (olfactomedin 1)
- OLFML3 (olfactomedin like 3)
- OVOL2 (ovo like zinc finger 2)
- PMAIP1 (phorbol-12-myristate-13-acetate-induced protein 1)
- PRSS23 (serine protease 23)
- PTGES (prostaglandin E synthase)
- RAPGEFL1 (Rap guanine nucleotide exchange factor like 1)
- RHOBTB3 (Rho related BTB domain containing 3)
- SCNN1A (sodium channel epithelial 1 subunit alpha)
- SEC14L2 (SEC14 like lipid binding 2)
- SFN (stratifin)
- SIAH2 (siah E3 ubiquitin protein ligase 2)
- SLC22A5 (solute carrier family 22 member 5)
- TFAP2C (transcription factor AP-2 gamma)
- TIPARP (TCDD inducible poly(ADP-ribose) polymerase)
- TMEM164 (transmembrane protein 164)
